Organism: Homo sapiens
Source: Probes & Drugs

Targets (4):
- MC1R (melanocortin 1 receptor): cellular pActivity 5.52
- MC3R (melanocortin 3 receptor): cellular pActivity 8.22
- MC4R (melanocortin 4 receptor): cellular pActivity 7.14
- MC5R (melanocortin 5 receptor): cellular pActivity 7.56

Compound: C[Nle-Nle-D-Nal(2')-Arg-Trp-Glu]-NH2
